# GO0048812 neuron projection morphogenesis

Organism: Rattus norvegicus
Source: miEAA, miRWalk GO mature

microRNAs (1):
- rno-miR-1-3p
